Disease: RESPIRATORY INFECTIONS, RECURRENT, AND FAILURE TO THRIVE WITH OR WITHOUT DIARRHEA
Species: Homo sapiens
Database: Rat Genome Database disease ontology annotations
Description: This disease is characterized by neonatal onset of chronic cough, episodic wheezing, recurrent lower respiratory tract infections, chronic diarrhea, and failure to thrive. Despite the resemblance to cystic fibrosis, these patients have normal sweat chloride and pancreatic elastase tests.
Identifier: DOID:9005186
Synonyms: AGR2-RELATED CONDITION; RIFTD
Parent terms: is a diarrhea; is a Respiratory Tract Infections
Evidence codes: IAGP association of genotype and phenotype

Genes annotated directly (1):
- AGR2 (anterior gradient 2, protein disulphide isomerase family member): IAGP from ClinVar; IAGP from OMIM; IAGP from ClinVar PMID:25741868
